Organism: Homo sapiens
Source: Harmonizome dataset GO Biological Process Annotations 2025
Set type: biological process
Association: gene-biological process associations from curated gene annotations
Measurement: association by literature curation

Genes (23):
- CCSAP (centriole, cilia and spindle associated protein)
- CEP97 (centrosomal protein 97)
- CHMP1A (charged multivesicular body protein 1A)
- CHMP1B (charged multivesicular body protein 1B)
- CHMP2A (charged multivesicular body protein 2A)
- CHMP2B (charged multivesicular body protein 2B)
- CHMP4B (charged multivesicular body protein 4B)
- CHMP4C (charged multivesicular body protein 4C)
- CHMP5 (charged multivesicular body protein 5)
- CHMP6 (charged multivesicular body protein 6)
- CHMP7 (charged multivesicular body protein 7)
- EML3 (EMAP like 3)
- HNRNPU (heterogeneous nuclear ribonucleoprotein U)
- HSPA1A (heat shock protein family A (Hsp70) member 1A)
- HSPA1B (heat shock protein family A (Hsp70) member 1B)
- PDCD6IP (programmed cell death 6 interacting protein)
- PLK1 (polo like kinase 1)
- RCC1 (regulator of chromosome condensation 1)
- RIPOR2 (RHO family interacting cell polarization regulator 2)
- RNF103-CHMP3 (RNF103-CHMP3 readthrough)
- TPR (translocated promoter region, nuclear basket protein)
- VPS4B (vacuolar protein sorting 4 homolog B)
- VTA1 (vesicle trafficking 1)

Gene list: regulation of mitotic spindle assembly
Link: http://amigo.geneontology.org/amigo/term/GO:1901673
